# hsa-miR-218

Organism: Homo sapiens
Source: miRecords validated targets

Validated targets (8):
- LASP1 (LIM and SH3 protein 1): PMID 19168627
- VOPP1 (VOPP1 WW domain binding protein): PMID 19168627, 19890957
- NFE2L1 (NFE2 like bZIP transcription factor 1): PMID 19168627
- SP1 (Sp1 transcription factor): PMID 19913496
- MAFG (MAF bZIP transcription factor G): PMID 19168627
- NACC1 (nucleus accumbens associated 1): PMID 19168627
- COL1A1 (collagen type I alpha 1 chain): PMID 19913496
- LAMB3 (laminin subunit beta 3): PMID 17998940
